clofibrate
Homo sapiens, DSigDB

Evidence: approved drug, PubChem bioassay activity

Targets (6):
- PPARA (peroxisome proliferator activated receptor alpha)
- CYP2C19 (cytochrome P450 family 2 subfamily C member 19)
- CYP2D6 (cytochrome P450 family 2 subfamily D member 6 (gene/pseudogene))
- CYP3A4 (cytochrome P450 family 3 subfamily A member 4): Potency 10.0 uM
- ESR1 (estrogen receptor 1): Potency 26.6032 uM
- CYP1A2 (cytochrome P450 family 1 subfamily A member 2)
